Organism: Bos taurus
Source: Gene Ontology annotations
Aspect: biological process
Evidence codes: IBA biological aspect of ancestor; IEA electronic annotation; ISS sequence or structural similarity

Genes annotated directly (7):
- ADIG (adipogenin): involved in, ISS
- BSCL2: involved in, IEA; ISS
- CDS2 (CDP-diacylglycerol synthase 2): involved in, ISS; IBA
- FITM1 (fat storage inducing transmembrane protein 1): involved in, ISS; IBA; IEA
- FITM2 (fat storage inducing transmembrane protein 2): involved in, ISS; IBA; IEA
- PISD (phosphatidylserine decarboxylase): involved in, ISS
- ZFYVE1 (zinc finger FYVE-type containing 1): involved in, IBA; IEA

GO term: lipid droplet formation
A process that results in the assembly, arrangement of constituent parts of a lipid droplet.
Identifier: GO:0140042
Synonyms: adiposome formation; lipid body formation; lipid particle formation
Parent terms: is a lipid droplet organization; is a membraneless organelle assembly; part of lipid storage
